regulation of collagen fibril organization
Canis lupus familiaris, Gene Ontology annotations

Any process that modulates the frequency, rate or extent of collagen fibril organization.

Identifier: GO:1904026
Synonyms: regulation of collagen fibril organisation; regulation of fibrillar collagen organization
Parent terms: is a regulation of extracellular matrix organization
Regulates: regulates collagen fibril organization
Child terms with annotated genes: negative regulation of collagen fibril organization (1); positive regulation of collagen fibril organization (2)
Aspect: biological process
Evidence codes: IEA electronic annotation

Genes annotated directly (2):
- AEBP1 (AE binding protein 1): involved in, IEA
- EFEMP2 (EGF containing fibulin extracellular matrix protein 2): involved in, IEA

Further genes annotated to more specific terms (2):
- COLGALT1 (collagen beta(1-O)galactosyltransferase 1)
- EMILIN1 (elastin microfibril interfacer 1)
